Bart-Pumphrey syndrome
Xenopus tropicalis, Alliance of Genome Resources disease annotations

A syndrome that is characterized by leukonychia, wart-like skin growths, palmoplantar keratoderma and hearing loss, has material basis in heterozygous mutation in the GJB2 gene on chromosome 13q12.

Identifier: DOID:0050658
Synonyms: BAPS; knuckle pads, leukonychia, and sensorineural deafness; knuckle pads, leukonychia, deafness, and keratosis palmoplantaris
Parent terms: is a autosomal dominant disease; is a sensorineural hearing loss; is a syndrome; is a palmoplantar keratosis; is a Multiple Abnormalities
Evidence codes: IEA electronic annotation

Associated genes (1):
- gjb2 (gap junction protein beta 2): implicated via orthology, IEA based on GJB2 (Hsa)
